Organism: Homo sapiens
Source: GenCC gene-disease validity submissions

Genes (1):
- SH2B3 (SH2B adaptor protein 3): definitive (semidominant, ClinGen) PMID:23908464 PMID:37206266

Disease: SH2B3-related immune system disorder
Identifier: MONDO:1060195
